genital system
Xenopus laevis, Alliance of Genome Resources curated wild-type expression

Anatomical system that has as its parts the organs concerned with reproduction.

Identifier: XAO:0000142
Parent terms: is a anatomical system; part of urogenital system

Genes expressed here (139):
- ets2.S (v-ets avian erythroblastosis virus E26 oncogene homolog 2 S homeolog): (NF stage 56 to 62, RNA in situ) PMID:9303349
- nrf1.S (nuclear respiratory factor 1 S homeolog): (unfertilized egg stage, RNA in situ) PMID:20503379
- mt-co3: (oocyte stage II to oocyte III, RNA in situ) PMID:21112323
- germes.L (uncharacterized LOC779566 L homeolog): (oocyte stage I to oocyte V, RNA in situ) PMID:12915321; (NF stage 10.5 to 11, RNA in situ) PMID:12915321; 3 more
- ctdspl.S (CTD small phosphatase like S homeolog): (unfertilized egg stage, RNA in situ) PMID:16287483
- cdh1.L (cadherin 1, type 1 L homeolog): (NF stage 58, RNA in situ) PMID:29080791
- pgam1.L (phosphoglycerate mutase 1 L homeolog): (unfertilized egg stage, RNA in situ) PMID:20503379
- spire1.L (spire-type actin nucleation factor 1 L homeolog): (NF stage 16, RNA in situ) PMID:28096217; (NF stage 32, RNA in situ) PMID:28096217
- gnb1.S (guanine nucleotide binding protein (G protein), beta polypeptide 1 S homeolog): (unfertilized egg stage, RNA in situ) PMID:8951792
- psen2.L (presenilin 2 L homeolog): (adult frog stage, RNA in situ) PMID:9070286
- mybl1.L (MYB proto-oncogene like 1 L homeolog): (NF stage 10 to 66, RNA in situ) PMID:1606020; (NF stage 10 to 66, RNA in situ) PMID:22427856
- prkci.L (protein kinase C iota L homeolog): (unfertilized egg stage to 4, RNA in situ) PMID:11060229
- myc.L (MYC proto-oncogene, bHLH transcription factor L homeolog): (unfertilized egg stage, RNA in situ) PMID:3145024
- paqr8.L (progestin and adipoQ receptor family member 8 L homeolog): (unfertilized egg stage, RNA in situ) PMID:17185392
- kif15.L (kinesin family member 15 L homeolog): (unfertilized egg stage, RNA in situ) PMID:8482413
- myc.S (MYC proto-oncogene, bHLH transcription factor S homeolog): (unfertilized egg stage to 66, RNA in situ) PMID:3077353
- ddx4.L (DEAD-box helicase 4 L homeolog): (unfertilized egg stage, RNA in situ) PMID:10830432
- kif3b.S (kinesin family member 3B S homeolog): (oocyte stage I, RNA in situ) PMID:14761654; (oocyte stage I to oocyte II, RNA in situ) PMID:14761654; 1 more
- atp5pb.S (ATP synthase peripheral stalk-membrane subunit b S homeolog): (oocyte stage II to oocyte IV, RNA in situ) PMID:21112323
- eps8.L (epidermal growth factor receptor pathway substrate 8 L homeolog): (unfertilized egg stage to 35/36, RNA in situ) PMID:16225669
- cox4i1.L (cytochrome c oxidase subunit IV isoform 1 L homeolog): (oocyte stage II to oocyte III, RNA in situ) PMID:21112323
- adipor2.L (adiponectin receptor 2 L homeolog): (unfertilized egg stage, RNA in situ) PMID:20503379
- psmc3.L (proteasome 26S subunit, ATPase 3 L homeolog): (NF stage 66, RNA in situ) PMID:9375782
- aqp10.L (aquaporin 10 L homeolog): (adult frog stage, RNA in situ) PMID:12192003
- igf2bp3.L (insulin like growth factor 2 mRNA binding protein 3 L homeolog): (unfertilized egg stage, RNA in situ) PMID:10525193; (oocyte stage I to oocyte II, RNA in situ) PMID:26998427
- zfp36.L (ZFP36 ring finger protein L homeolog): (unfertilized egg stage, RNA in situ) PMID:10072766
- kdm2b.L (lysine (K)-specific demethylase 2B L homeolog): (unfertilized egg stage, RNA in situ) PMID:26327321
- ccni.L (cyclin I L homeolog): (unfertilized egg stage, RNA in situ) PMID:20503379
- mfge8.L (milk fat globule-EGF factor 8 protein L homeolog): (unfertilized egg stage, RNA in situ) PMID:20503379
- celf1.L (CUGBP Elav-like family member 1 L homeolog): (oocyte stage III, RNA in situ) PMID:26164657
- ldlrap1.S (low density lipoprotein receptor adaptor protein 1 S homeolog): (unfertilized egg stage, RNA in situ) PMID:16287483; (unfertilized egg stage, RNA in situ) PMID:15327785
- tubz1.L (zeta tubulin L homeolog): (NF stage 65 to 66, RNA in situ) PMID:26234217
- ano2.L (anoctamin 2, calcium activated chloride channel L homeolog): (adult frog stage, RNA in situ) PMID:21521635
- atrx.L (ATRX chromatin remodeler L homeolog): (NF stage 16, RNA in situ) PMID:28096217
- zdhhc3.L (zinc finger DHHC-type containing 3 L homeolog): (unfertilized egg stage, RNA in situ) PMID:27512151
- zfand3.S (zinc finger AN1-type containing 3 S homeolog): (unfertilized egg stage, RNA in situ) PMID:20503379
- wnk2.L (WNK lysine deficient protein kinase 2 L homeolog): (NF stage 32, RNA in situ) PMID:28096217; (NF stage 16, RNA in situ) PMID:28096217
- eef1a1o.L (eukaryotic translation elongation factor 1 alpha 1, oocyte form L homeolog): (NF stage 66, RNA in situ) PMID:8793622; (NF stage 62, RNA in situ) PMID:8793622
- pced1a.L (PC-esterase domain containing 1A L homeolog): (unfertilized egg stage, RNA in situ) PMID:20503379
- efnb1.L (ephrin B1 L homeolog): (oocyte stage I, RNA in situ) PMID:28096217; (oocyte stage I to oocyte IV, RNA in situ) PMID:12401170
- zp3.S (provisional ortholog of zona pellucida glycoprotein 3 S homeolog): (oocyte stage I to oocyte VI, RNA in situ) PMID:10440846; (NF stage 66, RNA in situ) PMID:9352194; 1 more
- neff1.L (neuronal intermediate filament family member 1 L homeolog): (oocyte stage IV to oocyte V, RNA in situ) PMID:15294863; (unfertilized egg stage, RNA in situ) PMID:16287483; 2 more
- cyp19a1.L (cytochrome P450 family 19 subfamily A member 1 L homeolog): (NF stage 51 to 65, RNA in situ) PMID:25051437
- znf208.L (zinc finger protein 208 L homeolog): (NF stage 66, RNA in situ) PMID:1782138; (unfertilized egg stage, RNA in situ) PMID:1782138
- got2.L (glutamic-oxaloacetic transaminase 2 L homeolog): (oocyte stage II to oocyte IV, RNA in situ) PMID:21112323
- dnd1.L (DND microRNA-mediated repression inhibitor 1 L homeolog): (NF stage 10.5, RNA in situ) PMID:16448642; (NF stage 28, RNA in situ) PMID:16448642; 5 more
- pou5f3.3.L (POU class 5 homeobox 3, gene 3 L homeolog): (NF stage 66, RNA in situ) PMID:8432392; (unfertilized egg stage, RNA in situ) PMID:8432392
- ldlr.L (low density lipoprotein receptor L homeolog): (NF stage 66, RNA in situ) PMID:1709931
- XB5765006.S (provisional ortholog of tripartite motif containing 25 S homeolog): (unfertilized egg stage, RNA in situ) PMID:20503379
- pcsk6.L (proprotein convertase subtilisin/kexin type 6 L homeolog): (NF stage 1, RNA in situ) PMID:15634697; (NF stage 2 (2-cell) to 9, RNA in situ) PMID:15634697
- acsbg2.L (acyl-CoA synthetase bubblegum family member 2 L homeolog): (unfertilized egg stage, RNA in situ) PMID:20503379
- otx1.L (orthodenticle homeobox 1 L homeolog): (NF stage 16, RNA in situ) PMID:28096217; (NF stage 32, RNA in situ) PMID:28096217; 6 more
- ptgfr.L (prostaglandin F receptor (FP) L homeolog): (oocyte stage I to 66, RNA in situ) PMID:20643222
- triobp.L (TRIO and F-actin binding protein L homeolog): (unfertilized egg stage, RNA in situ) PMID:20503379
- add1.S (adducin 1 S homeolog): (NF stage 66, RNA in situ) PMID:14729477
- cyp17a1.L (cytochrome P450 family 17 subfamily A member 1 L homeolog): (NF stage 51 to 65, RNA in situ) PMID:25051437
- ddx25.L (DEAD-box helicase 25 L homeolog): (oocyte stage I, RNA in situ) PMID:12401170; (NF stage 29 and 30 to 32, RNA in situ) PMID:20805475
- prom1.L (prominin 1 L homeolog): (NF stage 1 to 66, RNA in situ) PMID:21655362
- cat2.L (calcium transporter 2 L homeolog): (NF stage 29 and 30 to 32, RNA in situ) PMID:20805475
- arl8b.L (ARF like GTPase 8B L homeolog): (unfertilized egg stage, RNA in situ) PMID:20503379
- asz1.L (ankyrin repeat, SAM and basic leucine zipper domain containing 1 L homeolog): (NF stage 66, RNA in situ) PMID:14766731
- sybu.S (syntabulin S homeolog): (NF stage 33 and 34, RNA in situ) PMID:24798204; (oocyte stage V to oocyte VI, RNA in situ) PMID:29037933; 2 more
- sybu.L (syntabulin L homeolog): (NF stage 32, RNA in situ) PMID:28096217; (oocyte stage I to oocyte VI, RNA in situ) PMID:28096217; 1 more
- pkd1.L (polycystin 1, transient receptor potential channel interacting L homeolog): (NF stage 66, RNA in situ) PMID:15996834
- calm2.L (calmodulin 2 (phosphorylase kinase, delta) homeolog L): (NF stage 1 to 66, RNA in situ) PMID:6325880
- timp3.L (TIMP metallopeptidase inhibitor 3 L homeolog): (NF stage 66, RNA in situ) PMID:9573343
- midn.L (midnolin L homeolog): (unfertilized egg stage, RNA in situ) PMID:20503379
- camk1.L (calcium/calmodulin-dependent protein kinase I L homeolog): (unfertilized egg stage to 37/38, RNA in situ) PMID:12628380
- park7.L (parkinson protein 7 L homeolog): (adult frog stage, RNA in situ) PMID:12128062
- nthl1.L (nth-like DNA glycosylase 1 L homeolog): (NF stage 66, RNA in situ) PMID:9375782
- 42sp43.L (P43 5S RNA-binding protein L homeolog): (NF stage 66, RNA in situ) PMID:1821854
- vegt.L (vegt protein L homeolog): (NF stage 4 (8-cell) to 7, RNA in situ) PMID:20110330; (unfertilized egg stage, RNA in situ) PMID:9012531; 2 more
- kif13b.L (kinesin family member 13B L homeolog): (NF stage 10.5, RNA in situ) PMID:21029731; (NF stage 28, RNA in situ) PMID:21029731; 1 more
- ncapd2.S (non-SMC condensin I complex subunit D2 S homeolog): (unfertilized egg stage to 66, RNA in situ) PMID:9852142
- rras2.L (RAS related 2 L homeolog): (NF stage 16, RNA in situ) PMID:28096217; (oocyte stage I, RNA in situ) PMID:28096217
- eef1a1.S (eukaryotic translation elongation factor 1 alpha 1 S homeolog): (NF stage 66, RNA in situ) PMID:8793622; (NF stage 62, RNA in situ) PMID:8793622
- pgat.L (Primordial germ cell-associated transcript protein L homeolog): (NF stage 24, RNA in situ) PMID:16448642; (oocyte stage I to oocyte IV, RNA in situ) PMID:12401170; 36 more
- impact.L (impact RWD domain protein L homeolog): (adult frog stage, RNA in situ) PMID:10066441
- exd2.L (exonuclease 3'-5' domain containing 2 L homeolog): (NF stage 66, RNA in situ) PMID:20503379; (unfertilized egg stage, RNA in situ) PMID:20503379
- mov10.L (Mov10 RNA helicase L homeolog): (NF stage 16, RNA in situ) PMID:28096217; (NF stage 32, RNA in situ) PMID:28096217
- zfp36l2.L (ZFP36 ring finger protein-like 2 L homeolog): (oocyte stage I to oocyte IV, RNA in situ) PMID:12401170
- nr6a1.S (nuclear receptor subfamily 6 group A member 1 S homeolog): (unfertilized egg stage, RNA in situ) PMID:9025060
- tob2.L (transducer of ERBB2, 2 L homeolog): (NF stage 16, RNA in situ) PMID:28096217
- nrg1.L (neuregulin 1 L homeolog): (NF stage 66, RNA in situ) PMID:17007820
- wnt11.S (Wnt family member 11 S homeolog): (oocyte stage I to unfertilized egg, RNA in situ) PMID:8612958
- hook2.L (hook microtubule-tethering protein 2 L homeolog): (NF stage 16, RNA in situ) PMID:28096217
- dgat2.L (diacylglycerol O-acyltransferase 2 L homeolog): (unfertilized egg stage, RNA in situ) PMID:20503379
- cab39.L (calcium binding protein 39 L homeolog): (unfertilized egg stage, RNA in situ) PMID:20503379
- zp4.S (zona pellucida glycoprotein 4 S homeolog): (unfertilized egg stage, RNA in situ) PMID:10969742; (NF stage 66, RNA in situ) PMID:10969742
- psmc5.L (proteasome 26S subunit, ATPase 5 L homeolog): (NF stage 66, RNA in situ) PMID:9375782
- adam21.L (ADAM metallopeptidase domain 21 L homeolog): (unfertilized egg stage to 66, RNA in situ) PMID:9205136
- ahr.L (aryl hydrocarbon receptor L homeolog): (adult frog stage, RNA in situ) PMID:12893265
- plin2.L (perilipin 2 L homeolog): (unfertilized egg stage, RNA in situ) PMID:10529413
- lama1.L (laminin subunit alpha 1 L homeolog): (NF stage 53, RNA in situ) PMID:29080791
- ano1.L (anoctamin 1, calcium activated chloride channel L homeolog): (adult frog stage, RNA in situ) PMID:21521635
- sesn2.L (sestrin 2 L homeolog): (unfertilized egg stage, RNA in situ) PMID:20503379
- atp5pb.L (ATP synthase peripheral stalk-membrane subunit b L homeolog): (NF stage 50, RNA in situ) PMID:21112323; (NF stage 35 and 36, RNA in situ) PMID:21112323
- pabpc1.L (poly(A) binding protein, cytoplasmic 1 L homeolog): (oocyte stage I to 1, RNA in situ) PMID:8952069
- dnmt1.L (DNA methyltransferase 1 L homeolog): (unfertilized egg stage, RNA in situ) PMID:10673503
- nrxn3.L (neurexin 3 L homeolog): (unfertilized egg stage, RNA in situ) PMID:16323076; (NF stage 66, RNA in situ) PMID:16323076
- jun.L (jun proto-oncogene L homeolog): (NF stage 3 (4-cell) to 4, RNA in situ) PMID:11044605
- mt-co1: (oocyte stage II to oocyte III, RNA in situ) PMID:21112323
- rtn3.L (reticulon 3 L homeolog): (unfertilized egg stage, RNA in situ) PMID:20503379
- eef1a1.L (eukaryotic translation elongation factor 1 alpha 1 L homeolog): (NF stage 66, RNA in situ) PMID:21722626
- ddx59.L (DEAD-box helicase 59 L homeolog): (oocyte stage IV to oocyte V, RNA in situ) PMID:17939116; (unfertilized egg stage, RNA in situ) PMID:17939116; 2 more
- jak1.S (Janus kinase 1 (a protein tyrosine kinase) S homeolog): (NF stage 66, RNA in situ) PMID:25988600
- pes1.S (pescadillo ribosomal biogenesis factor 1 S homeolog): (unfertilized egg stage, RNA in situ) PMID:16287483; (unfertilized egg stage, RNA in situ) PMID:20503379
- zpax.L (egg envelope component ZPAX L homeolog): (unfertilized egg stage, RNA in situ) PMID:11422296; (NF stage 66, RNA in situ) PMID:11422296
- kif4a.S (kinesin family member 4A S homeolog): (unfertilized egg stage to 1, RNA in situ) PMID:8482413
- ntf4.S (neurotrophin 4 S homeolog): (oocyte stage I to 66, RNA in situ) PMID:1525011; (NF stage 66, RNA in situ) PMID:1525011
- wnt11b.L (wingless-type MMTV integration site family, member 11B L homeolog): (oocyte stage I, RNA in situ) PMID:12401170; (unfertilized egg stage, RNA in situ) PMID:16287483
- npm2.L (nucleophosmin/nucleoplasmin 2 L homeolog): (unfertilized egg stage to 66, RNA in situ) PMID:3428591
- parn.L (poly(A)-specific ribonuclease L homeolog): (NF stage 16, RNA in situ) PMID:28096217
- hsp90b1.L (heat shock protein 90kDa beta family member 1 L homeolog): (oocyte stage I to oocyte II, RNA in situ) PMID:26998427
- trim36.L (tripartite motif containing 36 L homeolog): (unfertilized egg stage, RNA in situ) PMID:19675128; (adult frog stage, RNA in situ) PMID:19675128
- trank1.L (tetratricopeptide repeat and ankyrin repeat containing 1 L homeolog): (oocyte stage I, RNA in situ) PMID:28096217; (NF stage 16, RNA in situ) PMID:28096217
- otx2.L (orthodenticle homeobox 2 L homeolog): (oocyte stage I, RNA in situ) PMID:12401170
- dr1.L (down-regulator of transcription 1 L homeolog): (unfertilized egg stage, RNA in situ) PMID:9070845
- hsd3b1.L (hydroxy-delta-5-steroid dehydrogenase, 3 beta- and steroid delta-isomerase 1 L homeolog): (NF stage 50 to 65, RNA in situ) PMID:25051437
- nmb.S (neuromedin B S homeolog): (NF stage 1 to 66, RNA in situ) PMID:1409705
- p2rx4.L (purinergic receptor P2X, ligand gated ion channel, 4 L homeolog): (NF stage 66, RNA in situ) PMID:11334629
- stard9.L (StAR related lipid transfer domain containing 9 L homeolog): (unfertilized egg stage, RNA in situ) PMID:8482413
- gdf1.S (growth differentiation factor 1 S homeolog): (oocyte stage III, RNA in situ) PMID:10518224; (oocyte stage IV, RNA in situ) PMID:10585568
- nanos1.L (nanos homolog 1 L homeolog): (oocyte stage I to oocyte II, RNA in situ) PMID:17661400; (oocyte stage I to oocyte II, RNA in situ) PMID:26998427; 10 more
- hsd17b1.L (hydroxysteroid (17-beta) dehydrogenase 1 L homeolog): (NF stage 50 to 65, RNA in situ) PMID:25051437
- atp2a3.L (ATPase sarcoplasmic/endoplasmic reticulum Ca2+ transporting 3 L homeolog): (unfertilized egg stage, RNA in situ) PMID:20503379
- wnt11.L (Wnt family member 11 L homeolog): (oocyte stage III, RNA in situ) PMID:10585568
- rnf38.L (ring finger protein 38 L homeolog): (unfertilized egg stage, RNA in situ) PMID:16287483; (NF stage 16, RNA in situ) PMID:28096217
- sh3bp5l.L (SH3-binding domain protein 5 like homeolog): (adult frog stage, RNA in situ) PMID:17981148
- ccdc89.L (coiled-coil domain containing 89 L homeolog): (NF stage 66, RNA in situ) PMID:14648848
- grip2.L (glutamate receptor interacting protein 2 L homeolog): (NF stage 9, RNA in situ) PMID:17924960; (NF stage 10, RNA in situ) PMID:17320814; 12 more
- c1h12orf43.L (chromosome 1 C12orf43 homolog L homeolog): (unfertilized egg stage, RNA in situ) PMID:25157132
- app.L (amyloid beta precursor protein L homeolog): (NF stage 1 to 66, RNA in situ) PMID:11744158
- adrm1.S (ADRM1 26S proteasome ubiquitin receptor S homeolog): (oocyte stage I to unfertilized egg, RNA in situ) PMID:10610020; (oocyte stage I to oocyte VI, RNA in situ) PMID:10610020
- stau1.L (staufen double-stranded RNA binding protein 1 L homeolog): (oocyte stage III to oocyte IV, RNA in situ) PMID:15163628
- e2f1.L (E2F transcription factor 1 L homeolog): (NF stage 16, RNA in situ) PMID:28096217; (oocyte stage I, RNA in situ) PMID:28096217; 1 more
- mybl2.S (MYB proto-oncogene like 2 S homeolog): (oocyte stage I to oocyte VI, RNA in situ) PMID:22427856; (oocyte stage I to oocyte VI, RNA in situ) PMID:1606020; 2 more
- 42sp50.L (Elongation factor 1 alpha L homeolog): (NF stage 66, RNA in situ) PMID:1821854; (NF stage 66, RNA in situ) PMID:8793622; 1 more
- dazl.L (deleted in azoospermia-like L homeolog): (NF stage 9, RNA in situ) PMID:27385011; (unfertilized egg stage, RNA in situ) PMID:16287483; 3 more
